Organism: Mus musculus
Source: miEAA, miRBase Seed family mature

microRNAs (1):
mmu-miR-7647-3p

microRNA set: AGUCCAG
